# negative regulation of neuron differentiation

Organism: Macaca mulatta
Source: Gene Ontology annotations
Aspect: biological process
Evidence codes: IBA biological aspect of ancestor; IEA electronic annotation; ISS sequence or structural similarity

Any process that stops, prevents, or reduces the frequency, rate or extent of neuron differentiation.

Genes annotated directly (4):
- MED1 (mediator complex subunit 1): involved in, IEA; ISS
- REST (RE1 silencing transcription factor): involved in, IBA; IEA
- HEY1 (hes related family bHLH transcription factor with YRPW motif 1): involved in, IBA
- HES1 (hes family bHLH transcription factor 1): involved in, IBA

Genes annotated directly: involved in, IEA (10):
- ASCL1 (achaete-scute family bHLH transcription factor 1)
- BMP7 (bone morphogenetic protein 7)
- CALR (calreticulin)
- CDK5RAP2 (CDK5 regulatory subunit associated protein 2)
- CNTN4 (contactin 4)
- DISP3 (dispatched RND transporter family member 3)
- DIXDC1 (DIX domain containing 1)
- DTX1 (deltex E3 ubiquitin ligase 1)
- PTBP1 (polypyrimidine tract binding protein 1)
- SIX3 (SIX homeobox 3)

Further genes annotated to more specific terms (8):
B2M, DLX1, DLX2, HES5, POU4F2, SHH, SOX9, WNT3A

Identifier: GO:0045665
Synonyms: down regulation of neuron differentiation; down-regulation of neuron differentiation; downregulation of neuron differentiation
Parent terms: is a negative regulation of cell differentiation; is a regulation of neuron differentiation
Regulates: negatively regulates neuron differentiation
Child terms with annotated genes: negative regulation of mechanoreceptor differentiation (2); negative regulation of photoreceptor cell differentiation (3); negative regulation of amacrine cell differentiation (1); negative regulation of dopaminergic neuron differentiation (2); negative regulation of forebrain neuron differentiation (1)
